Organism: Homo sapiens
Source: Enrichr library Orphanet Augmented 2021
Set type: genes associated with a disease
Resource: http://www.orphadata.org/

Genes (101):
- ANKHD1 (ankyrin repeat and KH domain containing 1)
- ARID2 (AT-rich interaction domain 2)
- ARID4A (AT-rich interaction domain 4A)
- ARID4B (AT-rich interaction domain 4B)
- ASH1L (ASH1 like histone lysine methyltransferase)
- ATAD2B (ATPase family AAA domain containing 2B)
- ATF7IP (activating transcription factor 7 interacting protein)
- ATM (ATM serine/threonine kinase)
- ATXN7 (ataxin 7)
- BICRAL (BICRA like chromatin remodeling complex associated protein)
- BLTP1 (bridge-like lipid transfer protein family member 1)
- BOD1L1 (biorientation of chromosomes in cell division 1 like 1)
- BPTF (bromodomain PHD finger transcription factor)
- BRAF (B-Raf proto-oncogene, serine/threonine kinase)
- BRD10 (bromodomain containing 10)
- BRWD3 (bromodomain and WD repeat domain containing 3)
- CDK13 (cyclin dependent kinase 13)
- CEP350 (centrosomal protein 350)
- CHD2 (chromodomain helicase DNA binding protein 2)
- CNOT6L (CCR4-NOT transcription complex subunit 6 like)
- CNTRL (centriolin)
- DDX6 (DEAD-box helicase 6)
- DYRK1A (dual specificity tyrosine phosphorylation regulated kinase 1A)
- ELF2 (E74 like ETS transcription factor 2)
- EMSY (EMSY transcriptional repressor, BRCA2 interacting)
- EP300 (EP300 lysine acetyltransferase)
- EPC1 (enhancer of polycomb 1)
- EPC2 (enhancer of polycomb 2)
- FRYL (FRY like transcription coactivator)
- GPATCH2L (G-patch domain containing 2 like)
- HEATR5B (HEAT repeat containing 5B)
- HELB (DNA helicase B)
- HELZ (helicase with zinc finger)
- HERC1 (HECT and RLD domain containing E3 ubiquitin protein ligase family member 1)
- HIPK1 (homeodomain interacting protein kinase 1)
- HOOK3 (hook microtubule tethering protein 3)
- HYCC2 (hyccin PI4KA lipid kinase complex subunit 2)
- INO80D (INO80 complex subunit D)
- KANSL1 (KAT8 regulatory NSL complex subunit 1)
- KAT6A (lysine acetyltransferase 6A)
- KAT6B (lysine acetyltransferase 6B)
- KDM5A (lysine demethylase 5A)
- KMT2A (lysine methyltransferase 2A)
- KMT2C (lysine methyltransferase 2C)
- KMT2E (lysine methyltransferase 2E (inactive))
- LCOR (ligand dependent nuclear receptor corepressor)
- LRRC37B (leucine rich repeat containing 37B)
- MED13 (mediator complex subunit 13)
- MED13L (mediator complex subunit 13L)
- MYCBP2 (MYC binding protein 2)
- NCOA2 (nuclear receptor coactivator 2)
- NIN (ninein)
- NIPBL (NIPBL cohesin loading factor)
- NPAT (nuclear protein, coactivator of histone transcription)
- NR2C2 (nuclear receptor subfamily 2 group C member 2)
- NSD3 (nuclear receptor binding SET domain protein 3)
- PCF11 (PCF11 cleavage and polyadenylation factor subunit)
- PHC3 (polyhomeotic homolog 3)
- PHF20L1 (PHD finger protein 20 like 1)
- PHF3 (PHD finger protein 3)
- PHIP (PHIP subunit of CUL4-Ring ligase complex)
- PIKFYVE (phosphoinositide kinase, FYVE-type zinc finger containing)
- PRRC2C (proline rich coiled-coil 2C)
- RAPGEF6 (Rap guanine nucleotide exchange factor 6)
- RBM33 (RNA binding motif protein 33)
- RC3H1 (ring finger and CCCH-type domains 1)
- RICTOR (RPTOR independent companion of MTOR complex 2)
- RNF169 (ring finger protein 169)
- ROCK1 (Rho associated coiled-coil containing protein kinase 1)
- RSBN1 (round spermatid basic protein 1)
- SCAF11 (SR-related CTD associated factor 11)
- SCAF8 (SR-related CTD associated factor 8)
- SENP7 (SUMO specific peptidase 7)
- SETD2 (SET domain containing 2, histone lysine methyltransferase)
- SETX (senataxin)
- SHPRH (SNF2 histone linker PHD RING helicase)
- SMCHD1 (structural maintenance of chromosomes flexible hinge domain containing 1)
- SMG1 (SMG1 nonsense mediated mRNA decay associated PI3K related kinase)
- SON (SON DNA and RNA binding protein)
- SPEN (spen family transcriptional repressor)
- SSH2 (slingshot protein phosphatase 2)
- SYNRG (synergin gamma)
- TAF1 (TATA-box binding protein associated factor 1)
- TAOK1 (TAO kinase 1)
- TET2 (tet methylcytosine dioxygenase 2)
- TNRC6B (trinucleotide repeat containing adaptor 6B)
- UBN2 (ubinuclein 2)
- UBR2 (ubiquitin protein ligase E3 component n-recognin 2)
- UBXN7 (UBX domain protein 7)
- USF3 (upstream transcription factor family member 3)
- USP34 (ubiquitin specific peptidase 34)
- VCPIP1 (valosin containing protein interacting protein 1)
- VPS13B (vacuolar protein sorting 13 homolog B)
- VPS13C (vacuolar protein sorting 13 homolog C)
- WAC (WW domain containing adaptor with coiled-coil)
- XRN1 (5'-3' exoribonuclease 1)
- YTHDC1 (YTH N6-methyladenosine RNA binding protein C1)
- ZBTB37 (zinc finger and BTB domain containing 37)
- ZNF236 (zinc finger protein 236)
- ZNF292 (zinc finger protein 292)
- ZNF407 (zinc finger protein 407)

Gene set: Autosomal dominant intellectual disability-craniofacial anomalies-cardiac defects syndrome ORPHA:457193
